hydroxypyruvate isomerase activity
Pseudomonas aeruginosa PAO1, Gene Ontology annotations

Catalysis of the reaction: 3-hydroxypyruvate = 2-hydroxy-3-oxopropanoate.

Identifier: GO:0008903
Parent terms: is a intramolecular oxidoreductase activity, interconverting aldoses and ketoses
Aspect: molecular function
Evidence codes: IBA biological aspect of ancestor

Genes annotated directly (2):
- PA1501 (hypothetical protein): enables, IBA
- PA0550 (hypothetical protein): enables, IBA
